Organism: Candida tropicalis MYA-3404
Source: Gene Ontology annotations
Aspect: molecular function
Evidence codes: IEA electronic annotation

Genes annotated directly: enables, IEA (79):
YPT72 GPA2 TUB2 CTRG_02726 RIA1 CTRG_02919 RHB1 MEF2 YBN5 RAS1 ARL1 VPS1 FUN12 CTRG_03489 EFT2 SEC4 SRP54 TEF1 MTG2 ARL3 CDC10 TUB1 SPR3 CTRG_03735 SUP35
SEP7 CTRG_04392 GSP1 CTRG_04976 CAG1 CTRG_03582 CTRG_00782 CTRG_00616 CTRG_06086 SRP101 RHO3 CTRG_03378 CTRG_04632 RSR1 CDC3 TEF2 CTRG_00283 RHO1 YPT1 FZO1 DRG1 RHO2 GCD11 CDC42 CTRG_04047
ADE12 CTRG_04369 TUB4 SAR1 VPS21 ARF3 CTRG_01147 RAS2 IFM1 YPT31 TEM1 CDC11 TUF1 ARF2 YPT53 YPT7 CTRG_01489 GTR1 ARF1 DNM1 SPR28 CTRG_05599 YPT52 CDC12 MTG1
NOG1 RAC1 CRL1 SNU114

GO term: GTP binding
Binding to GTP, guanosine triphosphate.
Identifier: GO:0005525
Parent terms: is a guanyl ribonucleotide binding; is a purine ribonucleoside triphosphate binding; is a anion binding
